Organism: Mus musculus
Source: DoRothEA, low-confidence levels D and E
Confidence scale: A (highest, curated) to E (lowest, predicted from motifs or co-expression)

Confidence E, positive mode of regulation (457):
4930550C14Rik, 4930579F01Rik, 4933427D14Rik, 9130008F23Rik, Aard, Abca13, Abca9, Abi1, Abt1, Acad11, Ackr4, Acot10, Acot9, Acp2, Adam10, Aifm1, Ak3, Ak5, Alg6, Alg8, Alkal2, Alkbh5, Alms1, Alx3, Anapc1,
Ank3, Ankrd17, Anks4b, Apaf1, Apbb1ip, Apex2, Aptx, Arhgap25, Armc3, Armcx6, Arrdc3, Atm, Atosa, Atp6v0d1, Azi2, B3gnt4, Bcar3, Brwd3, Bst2, Btbd3, C1galt1, C1qtnf9, Cacna1d, Cacnb2, Calcoco1,
Capn7, Capza2, Cav2, Ccdc27, Cd226, Cd4, Cdk2ap1, Cdk8, Cds1, Cecr2, Celf1, Cep192, Cfap298, Cfap300, Cfap44, Cga, Chd2, Chmp7, Ciapin1, Clstn3, Cmtm4, CN725425, Cnr1, Cntn5, Cog3,
Col14a1, Col18a1, Cox7b2, Cpq, Cripto, Crls1, Crym, Csgalnact1, Csrp3, Cstf2t, Cxadr, D130043K22Rik, Dab1, Ddi2, Defb14, Dennd1a, Dgcr8, Dhrs7, Diaph3, Dicer1, Dlat, Dlc1, Dlg2, Dmd, Dnaaf11,
Dnah3, Dnajb14, Dnajc1, Drc5, Dst, Dus4l, Ebpl, Eef2, Efcab6, Eif3e, Eif3f, Eif3h, Elmod1, Elp4, Emc1, Eps8, Esco2, Etfbkmt, Exoc5, Fam135a, Fam169a, Fam216b, Fam217a, Fbrs, Fgr,
Fkbp1b, Frmd3, Fscn1, Gadl1, Galnt14, Gas2l3, Gcnt2, Gdf9, Gfral, Gnpnat1, Gpr137, Gpx8, Gramd2b, Grap2, Gtf2b, Gucy2e, H4f16, Hace1, Hagh, Hapln1, Hdac5, Hikeshi, Hlcs, Hnf1b, Hnrnpr,
Hook1, Hoxc12, Hrh1, Hsd17b11, Hspb3, Hycc1, Ifna1, Ifna11, Ifna12, Ifna13, Ifna14, Ifna15, Ifna16, Ifna2, Ifna4, Ifna5, Ifna6, Ifna7, Ifna9, Ifnab, Ifnar1, Il1f10, Ing1, Irag1, Irx4,
Itgam, Jhy, Kcnj8, Kdm1b, Kif18b, Kif20b, Kif2a, Klhl29, Klhl9, Kpna1, Kpna2, Kras, Krtap1-5, Krtap15-1, L3mbtl3, Lama1, Lama3, Lancl3, Larp7, Lca5l, Lcp1, Lpcat2, Lrif1, Lrig3, Lrrc74a,
Lrrn3, Lrrtm3, Luc7l2, Luzp2, Macrod2, Maea, Map1lc3a, Map3k7, Marchf9, Mast4, Mc2r, Mcm3ap, Mdga2, Memo1, Mgst1, Mid1, Mllt10, Mlxip, Moap1, Mon2, Mpv17l, Mrgpra1, Mrgpra2a, Mrgpra2b, Mrgpra3,
Mrgpra4, Mrgpra6, Mrgpra9, Mrgprb1, Mrgprb2, Mrgprb3, Mrgprb4, Mrgprb5, Mrgprb8, Mrgprd, Mrgprx1, Mrgprx2, Mrps28, Ms4a1, Mthfd2l, Mtmr4, Mtor, Mttp, Myf6, Mylk, Myo1h, Myof, Myzap, Natd1, Nbea,
Ncf1, Nedd1, Nedd8, Nexn, Nfat5, Nlgn2, Npepps, Npvf, Nrxn1, Numb, Nxt2, Oc90, Opa3, Or10a3, Or10a3b, Or10a3m, Or10a3n, Or10a48, Or10a49, Or2w1, Or2w1b, Or4k1, Or5h17, Or5h18, Or5h19,
Or5h22, Or5h23, Or5h25, Or5h26, Or5l13, Or5l14, Or8s16, Or8u8, Oscar, Pam, Pbld1, Pbld2, Pccb, Pcdh11x, Pcdh18, Pclo, Pcp2, Pde4b, Pde4d, Pdzrn4, Pelp1, Phtf1, Pigb, Pik3c2g, Pkhd1,
Pkib, Pkm, Plekha5, Plxdc2, Plxnc1, Pnn, Pola2, Ppef1, Ppfibp2, Ppp1r1b, Ppp1r3a, Ppp1r9a, Prl, Prmt8, Prr5, Prtg, Psmg4, Ptcd3, Ptgs1, Ptprg, Ptprr, Ralgapb, Rap1b, Rasgrf1, Rbl2,
Rc3h2, Rdh13, Rln1, Rnf125, Rnf149, Rps6ka6, Rsf1, Rtn1, Rtn4ip1, Sbf2, Scap, Sec23a, Sec23b, Sel1l3, Sema3d, Serinc1, Serpina5, Serpina6, Serpinb3a, Serpinb3b, Serpinb3c, Serpinb3d, Serpinb9, Serpinb9b, Serpinb9c,
Serpinb9d, Serpinb9e, Serpinb9f, Serpinb9g, Serpinb9h, Shkbp1, Shld1, Slc12a6, Slc15a5, Slc26a5, Slc35a1, Slc35b4, Slc35c1, Slc5a12, Slc6a4, Slco1b2, Smarca4, Smg1, Smim20, Smpd2, Snrnp40, Snx3, Spata13, Spef2, Spry1,
Sptlc2, Srbd1, Ssr1, St7, Stam, Stard13, Stk40, Stx7, Sult3a1, Sult3a2, Sult5a1, Supt16, Sv2c, Syt10, Sytl5, Tac1, Tacc2, Tas2r103, Tas2r109, Tas2r110, Tas2r113, Tas2r115, Tas2r116, Tas2r117, Tas2r123,
Tas2r125, Tas2r129, Tas2r140, Tbck, Tes, Tex10, Tgm5, Tgoln1, Thtpa, Tirap, Tmed5, Tmem232, Tmem26, Tmem263, Tmod3, Tmprss3, Tmx4, Tnfaip8l3, Tnrc6c, Tpx2, Tram2, Trappc13, Trappc6b, Ttc36, Ttc39b,
Tub, Tuba1c, Tut7, Txlnb, Txnl4b, Uba3, Uba6, Ube2d3, Ugp2, Urgcp, Uros, Usp47, Usp53, Vim, Vps13d, Vps33b, Vwa3b, Wfdc2, Wt1, Yap1, Zar1l, Zc3h12c, Zfand5, Zfp1, Zfp280d,
Zfp365, Zfp608, Zfp622, Zfp65, Zfp655, Zfr2, Zranb1

Transcription factor: Lbx1 (ladybird homeobox 1)
